Organism: Homo sapiens
Source: Gene Ontology annotations
Aspect: biological process
Evidence codes: IEA electronic annotation

Genes annotated directly (1):
- SPP1 (secreted phosphoprotein 1): involved in, IEA

GO term: negative regulation of collateral sprouting of intact axon in response to injury
Any process that stops, prevents, or reduces the frequency, rate or extent of collateral sprouting of an intact axon as a result of injury to an axon.
Identifier: GO:0048685
Synonyms: down regulation of collateral sprouting of intact axon in response to injury; down-regulation of collateral sprouting of intact axon in response to injury; downregulation of collateral sprouting of intact axon in response to injury
Parent terms: is a negative regulation of collateral sprouting; is a negative regulation of axon regeneration; is a regulation of collateral sprouting of intact axon in response to injury
Regulates: negatively regulates collateral sprouting of intact axon in response to injury
